Organism: Homo sapiens
Source: Gene Ontology annotations
Aspect: biological process
Evidence codes: IEA electronic annotation

Genes annotated directly (1):
- PRICKLE1 (prickle planar cell polarity protein 1): involved in, IEA

GO term: polarized secretion of basement membrane proteins in epithelium
The basement membrane constituent secretion in which there is a restriction or targeting of basement membrane proteins for controlled release on the basal side of polarized epithelium.
Identifier: GO:0061865
Parent terms: is a basement membrane constituent secretion
